Set: Formin, FH2 domain
Species: Homo sapiens
Database: Harmonizome dataset InterPro Predicted Protein Domain Annotations
Link: https://www.ebi.ac.uk/interpro/entry/IPR015425
Set type: protein domain
Association: protein-protein domain associations by sequence similarity to domain signatures
Measurement: association by computational motif search

Genes (15):
- DAAM1 (dishevelled associated activator of morphogenesis 1)
- DAAM2 (dishevelled associated activator of morphogenesis 2)
- DIAPH1 (diaphanous related formin 1)
- DIAPH2 (diaphanous related formin 2)
- DIAPH3 (diaphanous related formin 3)
- FHDC1 (FH2 domain containing 1)
- FHOD1 (formin homology 2 domain containing 1)
- FHOD3 (formin homology 2 domain containing 3)
- FMN1 (formin 1)
- FMN2 (formin 2)
- FMNL1 (formin like 1)
- FMNL2 (formin like 2)
- FMNL3 (formin like 3)
- GRID2IP (Grid2 interacting protein)
- INF2 (inverted formin 2)
